Hs-940-T
Homo sapiens, Harmonizome dataset Sanger Dependency Map Cancer Cell Line Proteomics

cell line derived from Melanoma Tumour (Cell Model Passports, SIDM00662)

Link: https://cellmodelpassports.sanger.ac.uk/passports/SIDM00662
Set type: cell line
Association: gene-cell line associations by differential expression of genes across cell lines
Measurement: protein expression by mass spectrometry

Higher abundance (99):
- AP2M1 (adaptor related protein complex 2 subunit mu 1)
- NAA25 (N-alpha-acetyltransferase 25, NatB auxiliary subunit)
- STAT1 (signal transducer and activator of transcription 1)
- KIDINS220 (kinase D interacting substrate 220)
- TPD52L2 (TPD52 like 2)
- BLM (BLM RecQ like helicase)
- SAR1B (secretion associated Ras related GTPase 1B)
- SAMD9 (sterile alpha motif domain containing 9)
- DRG1 (developmentally regulated GTP binding protein 1)
- GOLT1B (golgi transport 1B)
- CMTR1 (cap methyltransferase 1)
- TRIO (trio Rho guanine nucleotide exchange factor)
- LOC101928236 (uncharacterized LOC101928236)
- PTDSS2 (phosphatidylserine synthase 2)
- LOC100129636
- RIC8A (RIC8 guanine nucleotide exchange factor A)
- TAS2R13 (taste 2 receptor member 13)
- RAPH1 (Ras association (RalGDS/AF-6) and pleckstrin homology domains 1)
- DST (dystonin)
- SFSWAP (splicing factor SWAP)
- DHX29 (DExH-box helicase 29)
- RPL37A (ribosomal protein L37a)
- ARL6IP1 (ARL6 interacting reticulophagy regulator 1)
- GEMIN4 (gem nuclear organelle associated protein 4)
- ARL2 (ARF like GTPase 2)
- EIF4A2 (eukaryotic translation initiation factor 4A2)
- RBM7 (RNA binding motif protein 7)
- SRCIN1 (SRC kinase signaling inhibitor 1)
- RPL27A (ribosomal protein L27a)
- ERCC1 (ERCC excision repair 1, endonuclease non-catalytic subunit)
- FBXL18 (F-box and leucine rich repeat protein 18)
- RPS9 (ribosomal protein S9)
- ZNF229 (zinc finger protein 229)
- CDC23 (cell division cycle 23)
- RAI1 (retinoic acid induced 1)
- SPDL1 (spindle apparatus coiled-coil protein 1)
- MED28 (mediator complex subunit 28)
- C11orf68 (chromosome 11 open reading frame 68)
- ORC4 (origin recognition complex subunit 4)
- ITCH (itchy E3 ubiquitin protein ligase)
- UBE4A (ubiquitination factor E4A)
- RAB33B (RAB33B, member RAS oncogene family)
- SAMHD1 (SAM and HD domain containing deoxynucleoside triphosphate triphosphohydrolase 1)
- EEF1G (eukaryotic translation elongation factor 1 gamma)
- CSE1L (chromosome segregation 1 like)
- MAP7D1 (MAP7 domain containing 1)
- CUL4B (cullin 4B)
- TTI1 (TELO2 interacting protein 1)
- FOSL1 (FOS like 1, AP-1 transcription factor subunit)
- RBM6 (RNA binding motif protein 6)
- BAD (BCL2 associated agonist of cell death)
- EPN1 (epsin 1)
- NXF1 (nuclear RNA export factor 1)
- RNF169 (ring finger protein 169)
- TRIM32 (tripartite motif containing 32)
- LOC105375484 (uncharacterized LOC105375484)
- PTP4A1 (protein tyrosine phosphatase 4A1)
- EHD1 (EH domain containing 1)
- ZFP91 (ZFP91 zinc finger protein, atypical E3 ubiquitin ligase)
- RPL18A (ribosomal protein L18a)
- RIGI (RNA sensor RIG-I)
- HIPK2 (homeodomain interacting protein kinase 2)
- HERC4 (HECT and RLD domain containing E3 ubiquitin protein ligase 4)
- CHEK1 (checkpoint kinase 1)
- RPL15 (ribosomal protein L15)
- RPS11 (ribosomal protein S11)
- CCNB1 (cyclin B1)
- MEA1 (male-enhanced antigen 1)
- VPS16 (VPS16 core subunit of CORVET and HOPS complexes)
- RBM4B (RNA binding motif protein 4B)
- CENPM (centromere protein M)
- RPL7 (ribosomal protein L7)
- ARF4 (ARF GTPase 4)
- LOC105371242
- ARHGAP1 (Rho GTPase activating protein 1)
- FBLIM1 (filamin binding LIM protein 1)
- RRM1 (ribonucleotide reductase catalytic subunit M1)
- GGA2 (golgi associated, gamma adaptin ear containing, ARF binding protein 2)
- HMMR (hyaluronan mediated motility receptor)
- RPP30 (ribonuclease P/MRP subunit p30)
- TTC9C (tetratricopeptide repeat domain 9C)
- CYFIP1 (cytoplasmic FMR1 interacting protein 1)
- SMAD3 (SMAD family member 3)
- RPL6 (ribosomal protein L6)
- CCDC81 (coiled-coil domain containing 81)
- NUDCD1 (NudC domain containing 1)
- AP3B1 (adaptor related protein complex 3 subunit beta 1)
- LOC100422168
- ARMC1 (armadillo repeat containing 1)
- RPL30 (ribosomal protein L30)
- ALMS1 (ALMS1 centrosome and basal body associated protein)
- PDLIM5 (PDZ and LIM domain 5)
- TMEM33 (transmembrane protein 33)
- TRIM21 (tripartite motif containing 21)
- TAGLN (transgelin)
- RPL13A (ribosomal protein L13a)
- GMPPB (GDP-mannose pyrophosphorylase B)
- FKBP15 (FKBP prolyl isomerase family member 15)
- FN1 (fibronectin 1)

Lower abundance (98):
ACOT13, ACTR8, ADAM10, AHNAK2, ALDH5A1, ANO6, ARID2, ASCC2, BCL2L13, BCLAF1, C1QBP, CBX8, CD109, CDCA7, CDK5RAP3, CHAMP1, CHTOP, CLCN7, CLTCL1, CNTN5, CTCF, CXorf38, DCAF13, DCAF7, DDRGK1,
DDX23, DNASE2, DSG2, ECH1, ELAC2, ELMOD2, EMC6, ERLIN2, ERMP1, GAA, GCSH, GLCCI1, GOLM1, HNRNPA2B1, HNRNPC, IST1, ITGA4, KDF1, LIN7C, LONP1, LPIN1, LRRK1, LSG1, MBD3, MED12,
MKRN2, MPHOSPH8, MTO1, MTPAP, NCOA2, NCOR1, NDUFAF4, NDUFAF7, NHERF1, NOMO1, OTUD7B, OTULIN, PDF, POGZ, POLR3B, PPIC, PRDX4, PTBP2, PTPRC, PTPRE, RAB11B, RAB8A, RBM42, RCOR1, RLBP1,
RMND1, RNMT, RPS27L, S100A4, SAFB, SETD3, SF3B4, SLC25A20, SMYD3, SPR, SRSF4, STARD9, STRN, SYNCRIP, TAF5, TBC1D20, TIMM13, TIMM8A, TOMM20, TRIP4, TST, VAC14, WBP2
